nuclear cyclin-dependent protein kinase holoenzyme complex
Nakaseomyces glabratus CBS 138, Gene Ontology annotations

Cyclin-dependent protein kinase (CDK) complex found in the nucleus.

Identifier: GO:0019908
Parent terms: is a cyclin-dependent protein kinase holoenzyme complex; is a nuclear protein-containing complex
Child terms with annotated genes: cyclin/CDK positive transcription elongation factor complex (3)
Aspect: cellular component
Evidence codes: IEA electronic annotation

Genes annotated directly (2):
- CAGL0D02992g: part of, IEA
- CAGL0D02002g: part of, IEA

Further genes annotated to more specific terms (2):
- CAGL0M06875g
- CAGL0I08349g
